Organism: Caenorhabditis elegans
Source: Gene Ontology annotations
Aspect: molecular function
Evidence codes: IBA biological aspect of ancestor; IDA direct assay; IEA electronic annotation; IMP mutant phenotype; IPI physical interaction; ISS sequence or structural similarity; NAS non-traceable author statement

Genes annotated directly (4):
- gtf-2E1 (HTH TFE/IIEalpha-type domain-containing protein): enables, ISS PMID:11113176
- gtf-2E2 (Transcription initiation factor IIE subunit beta): enables, IDA PMID:11113176
- pcf-11 (CID domain-containing protein;Polyadenylation and cleavage factor homolog 11): enables, IEA; IBA
- sig-7 (Peptidyl-prolyl cis-trans isomerase sig-7): enables, IMP PMID:27541139; IPI with ama-1 PMID:27541139

Genes annotated directly: enables, IBA (11):
- cdc-73 (Cell division cycle protein 73)
- cids-1 (CID domain-containing protein 1)
- cids-2 (CID domain-containing protein)
- ctr-9 (RNA polymerase-associated protein CTR9)
- elof-1 (Transcription elongation factor 1 homolog)
- gls-1 (Germline survival defective-1)
- nrd-1 (CID domain-containing protein)
- pafo-1
- spt-4 (Transcription elongation factor SPT4)
- uvs-1 (UV-stimulated scaffold protein A homolog)
- wac-1.1 (WW domain-containing protein)

Complexes and other annotated entities (1):
- PAF1 complex: enables, NAS PMID:24721716

Further genes annotated to more specific terms (7):
tbp-1 rpb-5 rtfo-1 gtf-2F1 uad-2 leo-1 mdt-8

GO term: RNA polymerase II complex binding
Binding to an RNA polymerase II core enzyme, a multisubunit eukaryotic nuclear RNA polymerase typically composed of twelve subunits.
Identifier: GO:0000993
Synonyms: RNA polymerase II core binding; RNAP II core binding
Parent terms: is a RNA polymerase core enzyme binding
Child terms with annotated genes: RNA polymerase II general transcription initiation factor binding (6); RNA polymerase II C-terminal domain binding (2)
